Gene list: Generalized resistance to thyroid hormone
Species: Homo sapiens
Database: Enrichr library Rare Diseases GeneRIF ARCHS4 Predictions
Set type: genes associated with a disease
Resource: https://www.ncbi.nlm.nih.gov/gene/about-generif

Genes (200):
C14orf180, ABCA8, DAB2IP, AKAP6, MAT1A, CTIF, TNS2, ABLIM3, GPIHBP1, HSPB7, VPS13D, MTSS2, ANKH, IDS, PTPRM, SMYD1, GABARAPL1, ZCCHC24, GPAM, MAP4, CRY2, TSPAN9, SIK2, ATN1, AC255361.1,
MTURN, BHMT2, IGIP, BTNL9, GSN, CIDEC, ATP9A, PALM, GPD1L, TOM1L2, PACS2, ADCY5, PLIN4, SYT7, LDB3, CHRDL1, TRARG1, RP5-966M1.6, ARHGEF12, MAPRE3, PAH, AOC3, SVIL, ASPNAT, ECM2,
SPTBN1, EPB41L1, SMOC2, ZBTB4, HECTD4, TEF, RAP1GAP, ITGA7, ZER1, GPD1, NDFIP1, ALPK3, NDRG2, ZYG11B, PLIN1, H6PD, MYO18A, JPH2, PPFIA4, COBL, HIPK2, MEGF8, KCNIP2, SEMA3G, EPHX1,
ATP2A2, C8B, SERPINF1, PLEKHA6, MLXIPL, PLG, AGXT, ABAT, AQP7, ABCA6, PFKFB1, RNF11, PC, SYNPO, ADIPOQ, PPP1R1A, OBSCN, ITIH1, PPP3CB, APBA1, SCARB2, UBR3, PHLDB1, HPR, TNS1,
SERINC1, AFM, FAM47E-STBD1, GLYAT, CTD-2182N23.1, RBP4, ITIH4, KIF1C, FAM168A, BOK, RAB6B, HGD, UNC45B, BCL2L2, DNAJB2, SLC2A2, SDC3, PKD1, SLC22A17, DUSP3, PALMD, TRAK1, LONRF2, ZBTB47, PDE4DIP,
TSPAN7, SORBS1, PCSK6, SORBS2, RAB5B, TMT1A, GPX3, C6, GNAO1, CDC42BPB, MAOB, MTUS1, MYOM1, PTPRN2, ALDH2, ADCY6, PRKACA, ABLIM2, OGDHL, LIPE, CACNA2D1, SORT1, GHR, FBXL17, DPYS,
DYNLL2, KLF9, PALM2AKAP2, TACC2, RAPGEF3, NFE2L1, SNTA1, PER3, MXRA7, MCF2L, ACTN2, FZD4, SLC25A23, DPP6, NFIC, PPP1R12B, ACSM5, RETSAT, RGN, CSRP3, KIF13A, MRAS, ADH1B, LIMS2, CPEB4,
ARHGEF10L, FXYD1, STXBP1, ACACB, FHL1, CORO6, CRIP2, SPTAN1, CPE, EPAS1, ATP6V0A1, HSPB6, AHCYL1, ARHGAP35, ALDH4A1, OPTN, LDHD, C4A, STBD1, C8A, SLCO1B1, LPL, TMOD1, ZHX3, NEURL1
